MTF1 (metal regulatory transcription factor 1)
Homo sapiens, ChEA3 tissue library, brain

Content: genes co-expressed with the factor in samples of this tissue

Co-expressed genes (300):
AC079781.7, RP11-615J4.4, MLH3, RP11-131O15.2, GOLGA4, CTD-2561J22.1, CTD-2540L5.9, AC109638.1, DDX43P2, PROM1, DUX4L33, BSNDP3, RP11-797J4.1, KRT71, KRT8P35, CEP295NL, CDH16, ACTBP6, RP11-12N13.1, ATP6V1G1P2, BTRC, PTCHD3, LHB, RP11-527L4.9, RP11-355I22.8,
NIPAL1, RP11-719L21.1, CBX3P2, SKIC3, AC009237.17, AC009238.7, WDR89, SLC35A1, FAM20B, RP11-989E6.13, ITIH6, CRIPAK, CD274, LYZ, MPO, RP11-490H24.5, RPS15AP18, CTD-3214H19.12, HNRNPRP2, NKG7, RP11-529A4.4, PROSER3, UBE2CP1, PDCD5P2, LRRIQ4,
RP11-537I16.2, ZNF148, RETN, NRXN3, NPIPB11, ALX3, ZNF280B, FABP5P3, PTPRE, RP11-337C18.4, TAF8, RP11-81M19.1, OR7E62P, RP1-76C18.1, OR2A9P, ENTHD1, GCH1, RAC1P9, RP13-88F20.1, NPM1P52, BCL2L11, CH17-8C20.5, ST7, NSUN3, PLEK,
ZWINT, RP11-325P15.1, PATE4, EIF5P2, POU5F1P4, PDSS2, PRTN3, CSNK1G1, NLRC4, CYP4A22, TCEANC, TARS2P1, INTU, ABHD13, CRLS1, PSMB5, ADGRD1, C4BPB, FAM221A, TRAT1, SLC22A25, CSF3R, CCT8L1P, SEC31B, MOV10,
USP26, WEE1, TPH2, MRPL48P1, STX17, GPN1, RP11-201O14.1, PKD1L2, RP11-420B22.2, ANXA2P2, OR8S1, OMD, SPN, UNGP1, RP11-10L12.2, C2orf68, POTEC, MRPL3, RP11-887P2.3, RARS2, HNRNPA1L2, RDH16, HSPBAP1, SRSF3, ST6GALNAC3,
DBT, CEACAM1, PPP1R2, MSL2, ZMAT5, CTA-298G8.2, PIK3CG, CCL28, PEBP1P3, AK6, PHIP, MTCO1P6, LIPG, CNOT9, TMEM256P2, NBPF14, EPO, GHRL, RP11-686D22.3, RAB28P3, LINC02898, TAB3P1, SET, PTTG1P1, TCTN2,
TDGP1, CHP2, AKR1B15, HNRNPA1P4, EPS15P1, KIF4A, PALB2, PLA2G4F, BTF3L4P2, RINL, SIGLEC10, EIF2B4, IVD, LILRB4, CXCL10, CLEC4E, RP11-78F17.3, AKR1D1, ALPK1, PARD3B, RP4-730K3.3, TXNP6, RPS4XP5, CTD-2370N5.3, SNAPC5,
C3orf62, SPDYE2B, EEF1A1P34, IL21R, DNAJA1P1, VCF1, TMEM105, ACOXL, SALL3, HSD17B2, FOXL2NB, B3GALNT2, ZNF222, MOB3A, ZNF716, RP11-307A17.2, CTCFL, SLC25A43, ZNF662, SETP17, MRPL3P1, MEIS1, ACTG1P10, AC005488.11, AKAP13,
SACK1F, RP11-554D14.3, ZNF225, MCOLN2, LAX1, AC008592.3, SLC5A6, ZNF570, AC008072.1, ATAD2, NDC80, MASP1, RPL9P31, GGNBP1, OTUD3, TNFRSF9, TOB1, NPR2, AEBP2, BCLAF1, MYO1F, MTND6P21, RP11-438P9.2, SAP130, AC009502.1,
RP11-367O10.1, RNF34, NBPF10, NUCB2, ZNF814, PTPRVP, NUDT9, RP11-2H8.4, IYD, FHIT, SPDYE2, SMARCE1P6, RPL34P33, SLC22A12, ZNF835, ZCCHC10, RBPJ, PSMC1P13, MCM7, RP11-3K24.2, CPNE1, DUSP18, ASB4, FDPSP3, TMEM106C,
AC073063.10, NXNL2, PLIN2, GADL1, TBC1D3JP, HTR3B, KNOP1, CEP152, IL2RG, FCAR, RPL29P14, PRKD3, HTR1D, AMIGO2, GAGE1, TEFM, RNF213, COG6, CTA-963H5.5, SLC34A2, MS4A3, MTCO3P20, SYNCRIP, APOF, NOD2,
HLA-DQB2, ZNF343, ENPP7P11, METTL15, IAH1, PCDHGA8, CCNYL2, PLN, RP11-91A18.1, CTHRC1, ZNF354A, SEPHS1P1, PHTF2, SEC31A, LINC00680, ZNF807P, APOL6, ARPIN, WDR93, MORN3, SOX9, RP11-314N13.10, RP11-241F15.10, CENPK, RBM28
